# Malabsorption

Organism: Homo sapiens
Source: Human Phenotype Ontology gene annotations

Impaired ability to absorb one or more nutrients from the intestine.

Genes with this phenotype in their diseases (190):
- ABCB11: progressive familial intrahepatic cholestasis type 3 (OMIM:602347)
- ABCB4: progressive familial intrahepatic cholestasis type 3 (OMIM:602347)
- ACD (ACD shelterin complex subunit and telomerase recruitment factor): Dyskeratosis congenita (ORPHA:1775, frequent)
- ADAMTS3: Hennekam syndrome (ORPHA:2136, very frequent)
- AGA: Aspartylglucosaminuria (ORPHA:93, occasional)
- AIRE: Autoimmune polyendocrinopathy type 1 (ORPHA:3453, occasional); autoimmune polyendocrine syndrome type 1 (OMIM:240300, 22/106)
- AK2: Reticular dysgenesis (ORPHA:33355, frequent)
- ANTXR2: Infantile systemic hyalinosis (ORPHA:2176, very frequent)
- APC: Desmoid tumor (ORPHA:873, frequent)
- ARX: X-linked lissencephaly with abnormal genitalia (ORPHA:452, frequent)
- ASXL1: Aggressive systemic mastocytosis (ORPHA:98850, frequent)
- ATM: Familial colorectal cancer Type X (ORPHA:440437, very frequent)
- ATP7A: Menkes disease (ORPHA:565, frequent)
- ATP8B1: progressive familial intrahepatic cholestasis type 3 (OMIM:602347)
- BAZ1B (bromodomain adjacent to zinc finger domain 1B): Williams syndrome (ORPHA:904, occasional)
- BLNK: Autosomal non-syndromic agammaglobulinemia (ORPHA:33110, occasional)
- BMPR1A: Familial colorectal cancer Type X (ORPHA:440437, very frequent)
- BRCA2: Familial colorectal cancer Type X (ORPHA:440437, very frequent)
- BTK (Bruton tyrosine kinase): X-linked agammaglobulinemia (ORPHA:47, occasional)
- BUD23 (BUD23 rRNA methyltransferase and ribosome maturation factor): Williams syndrome (ORPHA:904, occasional)
- C4A: Behçet disease (ORPHA:117, occasional)
- CALR: Budd-Chiari syndrome (ORPHA:131, occasional)
- CAV1: Diffuse cutaneous systemic sclerosis (ORPHA:220393, frequent)
- CBL: Aggressive systemic mastocytosis (ORPHA:98850, frequent)
- CCBE1: Hennekam syndrome (ORPHA:2136, very frequent)
- CCN2: Diffuse cutaneous systemic sclerosis (ORPHA:220393, frequent)
- CCR1: Behçet disease (ORPHA:117, occasional)
- CCR6: Diffuse cutaneous systemic sclerosis (ORPHA:220393, frequent)
- CD4: Whipple disease (ORPHA:3452, very frequent)
- CD55: protein-losing enteropathy (OMIM:226300, 11/11)
- CD79A: Autosomal non-syndromic agammaglobulinemia (ORPHA:33110, occasional)
- CD79B (CD79b molecule): Autosomal non-syndromic agammaglobulinemia (ORPHA:33110, occasional)
- CDCA7: ICF syndrome (ORPHA:2268, frequent)
- CEACAM3: Cystic fibrosis (ORPHA:586, very frequent)
- CEACAM6: Cystic fibrosis (ORPHA:586, very frequent)
- CFTR: Cystic fibrosis (ORPHA:586, very frequent)
- CHEK2: Familial colorectal cancer Type X (ORPHA:440437, very frequent)
- CIITA: MHC class II deficiency (OMIM:209920)
- CISD2: Wolfram syndrome (ORPHA:3463, occasional)
- CLCA4: Cystic fibrosis (ORPHA:586, very frequent)
- CLIP2: Williams syndrome (ORPHA:904, occasional)
- CLTRN: Hartnup disease (ORPHA:2116, frequent)
- CTC1: Dyskeratosis congenita (ORPHA:1775, frequent)
- CTNNB1: Desmoid tumor (ORPHA:873, frequent)
- CYBA: Chronic granulomatous disease (ORPHA:379, very frequent)
- CYBB: Chronic granulomatous disease (ORPHA:379, very frequent)
- CYBC1 (cytochrome b-245 chaperone 1): Chronic granulomatous disease (ORPHA:379, very frequent)
- DCTN4: Cystic fibrosis (ORPHA:586, very frequent)
- DKC1: Dyskeratosis congenita (ORPHA:1775, frequent)
- DMP1: Autosomal recessive hypophosphatemic rickets (ORPHA:289176, frequent)
- DNAJC30: Williams syndrome (ORPHA:904, occasional)
- DNMT3B: ICF syndrome (ORPHA:2268, frequent); immunodeficiency-centromeric instability-facial anomalies syndrome 1 (OMIM:242860)
- DSG1: severe dermatitis-multiple allergies-metabolic wasting syndrome (OMIM:615508, 3/3)
- EDNRA: Cystic fibrosis (ORPHA:586, very frequent)
- EIF4H: Williams syndrome (ORPHA:904, occasional)
- ELN: Williams syndrome (ORPHA:904, occasional)
- ENPP1: Autosomal recessive hypophosphatemic rickets (ORPHA:289176, frequent)
- EPCAM: Lynch syndrome (ORPHA:144, very frequent); Congenital tufting enteropathy (ORPHA:92050, very frequent)
- ERAP1: Behçet disease (ORPHA:117, occasional)
- ERCC2: trichothiodystrophy 1, photosensitive (OMIM:601675)
- F5: Budd-Chiari syndrome (ORPHA:131, occasional)
- FAS: Behçet disease (ORPHA:117, occasional)
- FAT4: Hennekam syndrome (ORPHA:2136, very frequent)
- FKBP6: Williams syndrome (ORPHA:904, occasional)
- FLNA: Neuronal intestinal pseudoobstruction (ORPHA:99811, very frequent)
- FOXN1 (forkhead box N1): T-cell immunodeficiency with thymic aplasia (ORPHA:83471, occasional)
- FOXP3: Immune dysregulation-polyendocrinopathy-enteropathy-X-linked syndrome (ORPHA:37042, occasional)
- GCLC (glutamate-cysteine ligase catalytic subunit): Cystic fibrosis (ORPHA:586, very frequent)
- GLA: Fabry disease (ORPHA:324, very frequent)
- GSTM3 (glutathione S-transferase mu 3): Cystic fibrosis (ORPHA:586, very frequent)
- GTF2I: Williams syndrome (ORPHA:904, occasional)
- GTF2IRD1: Williams syndrome (ORPHA:904, occasional)
- GTF2IRD2: Williams syndrome (ORPHA:904, occasional)
- HELLS: ICF syndrome (ORPHA:2268, frequent)
- HFE: Cystic fibrosis (ORPHA:586, very frequent)
- HLA-B: Behçet disease (ORPHA:117, occasional)
- HLA-DRB1: Diffuse cutaneous systemic sclerosis (ORPHA:220393, frequent)
- HMOX1: Cystic fibrosis (ORPHA:586, very frequent)
- HPGD (15-hydroxyprostaglandin dehydrogenase): Pachydermoperiostosis (ORPHA:2796, occasional)
- HSD3B7: Congenital bile acid synthesis defect type 1 (ORPHA:79301, very frequent)
- HYOU1: granulocytopenia with immunoglobulin abnormality (OMIM:233600, 1/1)
- IFNGR1: Behçet disease (ORPHA:117, occasional)
- IGHM: Autosomal non-syndromic agammaglobulinemia (ORPHA:33110, occasional)
- IGLL1: Autosomal non-syndromic agammaglobulinemia (ORPHA:33110, occasional)
- IL10: Behçet disease (ORPHA:117, occasional)
- IL12A: Behçet disease (ORPHA:117, occasional)
- IL12A-AS1: Behçet disease (ORPHA:117, occasional)
- IL23R (interleukin 23 receptor): Behçet disease (ORPHA:117, occasional)
- IRF4: Whipple disease (ORPHA:3452, very frequent)
- IRF5: Diffuse cutaneous systemic sclerosis (ORPHA:220393, frequent)
- JAK2: Budd-Chiari syndrome (ORPHA:131, occasional)
- KCNN4: Cystic fibrosis (ORPHA:586, very frequent)
- KDM6A: Kabuki syndrome 1 (OMIM:147920)
- KLRC4: Behçet disease (ORPHA:117, occasional)
- KMT2D: Kabuki syndrome 1 (OMIM:147920)
- KRAS: Lynch syndrome (ORPHA:144, very frequent)
- LIG4: LIG4 syndrome (ORPHA:99812, occasional)
- LIMK1 (LIM domain kinase 1): Williams syndrome (ORPHA:904, occasional)
- LPIN2: Majeed syndrome (ORPHA:77297, occasional)
- LRRC8A: Autosomal non-syndromic agammaglobulinemia (ORPHA:33110, occasional)
- MADD: deeah syndrome (OMIM:619004, 2/14)
- MEFV: Familial Mediterranean fever (ORPHA:342, occasional); Behçet disease (ORPHA:117, occasional)
- METTL27: Williams syndrome (ORPHA:904, occasional)
- MIF (macrophage migration inhibitory factor): Cystic fibrosis (ORPHA:586, very frequent)
- MLH1: Lynch syndrome (ORPHA:144, very frequent)
- MSH2: Lynch syndrome (ORPHA:144, very frequent)
- MSH6: Lynch syndrome (ORPHA:144, very frequent)
- MUTYH: Familial colorectal cancer Type X (ORPHA:440437, very frequent)
- MYD88: Waldenström macroglobulinemia (ORPHA:33226, occasional)
- NCF1: Chronic granulomatous disease (ORPHA:379, very frequent); Williams syndrome (ORPHA:904, occasional)
- NCF2: Chronic granulomatous disease (ORPHA:379, very frequent)
- NCF4: Chronic granulomatous disease (ORPHA:379, very frequent)
- NEUROG3: Enteric anendocrinosis (ORPHA:83620, very frequent); congenital malabsorptive diarrhea 4 (OMIM:610370, 2/2)
- NHP2: Dyskeratosis congenita (ORPHA:1775, frequent)
- NOP10: Dyskeratosis congenita (ORPHA:1775, frequent)
- NPAT: Familial colorectal cancer Type X (ORPHA:440437, very frequent)
- NPM1: Dyskeratosis congenita (ORPHA:1775, frequent)
- OCRL (OCRL inositol polyphosphate-5-phosphatase): Oculocerebrorenal syndrome of Lowe (ORPHA:534, occasional)
- PARN: Dyskeratosis congenita (ORPHA:1775, frequent)
- PCSK1: obesity due to prohormone convertase I deficiency (OMIM:600955)
- PEX1: Zellweger syndrome (ORPHA:912, frequent)
- PEX10: Zellweger syndrome (ORPHA:912, frequent)
- PEX11B: Zellweger syndrome (ORPHA:912, frequent)
- PEX12: Zellweger syndrome (ORPHA:912, frequent)
- PEX13: Zellweger syndrome (ORPHA:912, frequent)
- PEX14 (peroxisomal biogenesis factor 14): Zellweger syndrome (ORPHA:912, frequent)
- PEX16: Zellweger syndrome (ORPHA:912, frequent)
- PEX19 (peroxisomal biogenesis factor 19): Zellweger syndrome (ORPHA:912, frequent)
- PEX2: Zellweger syndrome (ORPHA:912, frequent)
- PEX26: Zellweger syndrome (ORPHA:912, frequent)
- PEX3: Zellweger syndrome (ORPHA:912, frequent)
- PEX5: Zellweger syndrome (ORPHA:912, frequent)
- PEX6: Zellweger syndrome (ORPHA:912, frequent)
- PIK3CA: Lynch syndrome (ORPHA:144, very frequent)
- PIK3CD: Activated PI3K-delta syndrome 1 (ORPHA:693661, occasional); Autosomal non-syndromic agammaglobulinemia (ORPHA:33110, occasional)
- PIK3R1: Activated PI3K-delta syndrome 2 (ORPHA:693681, occasional); Autosomal non-syndromic agammaglobulinemia (ORPHA:33110, occasional)
- PMS1: Lynch syndrome (ORPHA:144, very frequent)
- PMS2: Lynch syndrome (ORPHA:144, very frequent)
- POLD1: Familial colorectal cancer Type X (ORPHA:440437, very frequent)
- POLE: Familial colorectal cancer Type X (ORPHA:440437, very frequent)
- POLG: mitochondrial DNA depletion syndrome 1 (OMIM:603041); mitochondrial DNA depletion syndrome 4b (OMIM:613662)
- RECQL4 (RecQ like helicase 4): Baller-Gerold syndrome (ORPHA:1225, frequent)
- RFC2: Williams syndrome (ORPHA:904, occasional)
- RFX6: hypoplastic pancreas-intestinal atresia-hypoplastic gallbalder syndrome (OMIM:615710)
- RMRP: Cartilage-hair hypoplasia (ORPHA:175, frequent); cartilage-hair hypoplasia (OMIM:250250)
- RPS20: Familial colorectal cancer Type X (ORPHA:440437, very frequent)
- RTEL1: Dyskeratosis congenita (ORPHA:1775, frequent)
- RUNX1: Aggressive systemic mastocytosis (ORPHA:98850, frequent)
- SAA1: AA amyloidosis (ORPHA:85445, frequent)
- SEMA4A: Familial colorectal cancer Type X (ORPHA:440437, very frequent)
- SERPINA1: Cystic fibrosis (ORPHA:586, very frequent)
- SI: congenital sucrase-isomaltase deficiency (OMIM:222900)
- SLC11A1: Cystic fibrosis (ORPHA:586, very frequent)
- SLC26A9 (solute carrier family 26 member 9): Cystic fibrosis (ORPHA:586, very frequent)
- SLC29A3: H syndrome (ORPHA:168569, occasional)
- SLC2A2: glycogen storage disease due to GLUT2 deficiency (OMIM:227810)
- SLC39A4: Acrodermatitis enteropathica (ORPHA:37, very frequent)
- SLC46A1: hereditary folate malabsorption (OMIM:229050)
- SLC5A1: glucose-galactose malabsorption (OMIM:606824)
- SLC6A14: Cystic fibrosis (ORPHA:586, very frequent)
- SLC6A19: Hartnup disease (ORPHA:2116, frequent)
- SLC9A3: Cystic fibrosis (ORPHA:586, very frequent)
- SLCO2A1: Pachydermoperiostosis (ORPHA:2796, occasional)
- SPI1: Autosomal non-syndromic agammaglobulinemia (ORPHA:33110, occasional)
- SPINK5: Netherton syndrome (OMIM:256500, 1/1); Netherton syndrome (ORPHA:634, occasional)
- SRSF2: Aggressive systemic mastocytosis (ORPHA:98850, frequent)
- STAT4: Behçet disease (ORPHA:117, occasional)
- STX1A: Williams syndrome (ORPHA:904, occasional); Cystic fibrosis (ORPHA:586, very frequent)
- TBL2 (transducin beta like 2): Williams syndrome (ORPHA:904, occasional)
- TCF3 (transcription factor 3): Autosomal non-syndromic agammaglobulinemia (ORPHA:33110, occasional)
- TERC: Dyskeratosis congenita (ORPHA:1775, frequent)
- TERT: Dyskeratosis congenita (ORPHA:1775, frequent)
- TET2: Aggressive systemic mastocytosis (ORPHA:98850, frequent)
- TGFB1: Cystic fibrosis (ORPHA:586, very frequent)
- TGFBR2: Lynch syndrome (ORPHA:144, very frequent)
- TINF2 (TERF1 interacting nuclear factor 2): Dyskeratosis congenita (ORPHA:1775, frequent)
- TLR4: Behçet disease (ORPHA:117, occasional)
- TMEM270: Williams syndrome (ORPHA:904, occasional)
- TREH: Trehalase deficiency (ORPHA:103909, occasional)
- TRMT5: combined oxidative phosphorylation defect type 26 (OMIM:616539, 1/2)
- TYMP: mitochondrial DNA depletion syndrome 1 (OMIM:603041)
- TYMS: Dyskeratosis congenita (ORPHA:1775, frequent)
- UBAC2 (UBA domain containing 2): Behçet disease (ORPHA:117, occasional)
- UBR1: Johanson-Blizzard syndrome (OMIM:243800); Johanson-Blizzard syndrome (ORPHA:2315, very frequent)
- UHRF1: ICF syndrome (ORPHA:2268, frequent)
- USB1: Dyskeratosis congenita (ORPHA:1775, frequent)
- VPS37D: Williams syndrome (ORPHA:904, occasional)
- WFS1: Wolfram syndrome (ORPHA:3463, occasional)
- WRAP53: Dyskeratosis congenita (ORPHA:1775, frequent)
- ZBTB24: ICF syndrome (ORPHA:2268, frequent)

Further genes annotated to more specific terms (49):
- AKR1D1 (aldo-keto reductase family 1 member D1)
- AMACR (alpha-methylacyl-CoA racemase)
- APOB (apolipoprotein B)
- CCDC47 (coiled-coil domain containing 47)
- CLMP (CXADR like cell adhesion molecule)
- COX4I2 (cytochrome c oxidase subunit 4I2)
- CTRC (chymotrypsin C)
- CYP7B1 (cytochrome P450 family 7 subfamily B member 1)
- DNAJC21 (DnaJ heat shock protein family (Hsp40) member C21)
- DZIP1L (DAZ interacting zinc finger protein 1 like)
- EFL1 (elongation factor like GTPase 1)
- FCGR2A (Fc gamma receptor IIa)
- HLA-DQA1 (major histocompatibility complex, class II, DQ alpha 1)
- HLA-DQB1 (major histocompatibility complex, class II, DQ beta 1)
- HMGCS2 (3-hydroxy-3-methylglutaryl-CoA synthase 2)
- IL12RB1 (interleukin 12 receptor subunit beta 1)
- LBR (lamin B receptor)
- LCT (lactase)
- LIPA (lipase A, lysosomal acid type)
- MCM6 (minichromosome maintenance complex component 6)
- MMEL1 (membrane metalloendopeptidase like 1)
- MPI (mannose phosphate isomerase)
- MTOR (mechanistic target of rapamycin kinase)
- MTTP (microsomal triglyceride transfer protein)
- PGM3 (phosphoglucomutase 3)
- PKHD1 (PKHD1 ciliary IPT domain containing fibrocystin/polyductin)
- PMM2 (phosphomannomutase 2)
- PNLIP (pancreatic lipase)
- POU2AF1 (POU class 2 homeobox associating factor 1)
- PRSS1 (serine protease 1)
- PRSS2 (serine protease 2)
- PSKH1 (protein serine kinase H1)
- PTF1A (pancreas associated transcription factor 1a)
- PTRH2 (peptidyl-tRNA hydrolase 2)
- RNU6ATAC (RNA, U6atac small nuclear)
- SAR1B (secretion associated Ras related GTPase 1B)
- SATB1 (SATB homeobox 1)
- SBDS (SBDS ribosome maturation factor)
- SHPK (sedoheptulokinase)
- SLC10A2 (solute carrier family 10 member 2)
- SLC51B (SLC51 subunit beta)
- SLC7A7 (solute carrier family 7 member 7)
- SPIB (Spi-B transcription factor)
- SPINK1 (serine peptidase inhibitor Kazal type 1)
- SRP54 (signal recognition particle 54)
- TJP2 (tight junction protein 2)
- TNFSF15 (TNF superfamily member 15)
- TNPO3 (transportin 3)
- WDR83OS (WD repeat domain 83 opposite strand)

Identifier: HP:0002024
Synonyms: Intestinal malabsorption
Parent terms: is a Abnormality of digestive system physiology
Child terms with annotated genes: Fat malabsorption (72); Lactose intolerance (6)
